# BIOCARTA_AKAP13_PATHWAY

Organism: Mus musculus
Source: MSigDB 2026.2.Mm, BioCarta pathways

Rho-Selective Guanine Exchange Factor AKAP13 Mediates Stress Fiber Formation. The A-kinase anchor protein 13 (AKAP13, also known as AKAP-LBC) is one of a group of structurally diverse proteins, which have the common function of binding to the regulatory subunit of protein kinase A (PKA) and confining the holoenzyme to discrete locations within the cell. AKAP13 is a splice variant of the oncogene Lbc. Alternative splicing of the AKAP13 gene results in at least 3 transcript variants encoding different isoforms containing a Dbl oncogene homology (DH) domain and a pleckstrin homology (PH) domain. The DH domain is associated with guanine nucleotide exchange activation for the Rho/Rac family of small GTP binding proteins, resulting in the conversion of the inactive GTPase to the active form capable of transducing signals. The PH domain has multiple functions. These splice variants contain a fragment that was originally identified as Ht31 which acts as a scaffolding protein to regulate the Rho signaling pathway and as protein kinase A-anchoring protein creating a coordination of these two signalling pathways. Diviani et al. found that in HEK293 cells LPA induced stimulation preferentially activates AKAP13 via G-alpha12. As yet targets for the anchored PKA have not been identified. AKAP13 and Rho do not appear to be phosphorylated by PKA. Diviani et al also found that the Lbc oncogene and protooncogene splice variant show higher activation and stress fiber localization. This appears to be a result of the presence of N terminal inhibitory sequences. A similar model of regulation has been proposed for Dbl and Vav.

Members (9):
- Gna12 (guanine nucleotide binding protein, alpha 12)
- Lpar1 (lysophosphatidic acid receptor 1)
- Lpar2 (lysophosphatidic acid receptor 2)
- Lpar3 (lysophosphatidic acid receptor 3)
- Prkacb (protein kinase, cAMP dependent, catalytic, beta)
- Prkag1 (protein kinase, AMP-activated, gamma 1 non-catalytic subunit)
- Prkar2a (protein kinase, cAMP dependent regulatory, type II alpha)
- Prkar2b (protein kinase, cAMP dependent regulatory, type II beta)
- Rhoa (ras homolog family member A)
